Organism: Homo sapiens
Source: ChEA3 tissue library, innate immunity
Content: genes co-expressed with the factor in samples of this tissue

Co-expressed genes (300):
TOX3, NBEA, LRP6, EPHA5, DACH1, LRRC4C, TMEM200C, SCRN1, ZIC3, SOX9, LRCH2, ZNF608, TMEM47, LIFR, RFX3, NTRK2, EFNB2, CLVS2, MAGI3, PCDH17, ZNF711, PCDHA11, GRIA4, PCDHA6, FIGN,
RUFY3, DCC, MAGI1, FREM2, PPP1R9A, RSF1, PEG3, KIAA1549L, RELN, IRS1, KIF1B, WNT3, TNKS, FAT3, ZNF532, TRIM2, SCN3A, CADM2, ADGRB3, LRP4, UBE2QL1, DLG5, GRIA3, TMEM178B, EDNRB,
FAT4, WNK3, NEUROG2, NOL4, POU3F2, PTPRF, FNBP1L, VGLL3, GLI3, SLC35F1, IGFBPL1, TMEFF1, NR3C2, BSN, AKT3, POU3F4, SEPTIN3, MAP6, YAP1, ZNF536, PDZRN3, ZFHX4, IGSF11, TAGLN3, QKI,
ZIC5, CADM3, RABGAP1, MN1, ASXL3, FAM171B, ABAT, TENM3, ROBO1, PTPRZ1, DDAH1, RAB6B, TENM1, AFDN, DCX, CRISPLD1, UNC5D, PNMA2, SYT11, ANKRD50, VANGL2, PAK3, YES1, MID1, PTPN21,
GPM6B, PPP1R3C, ERBB4, NYAP1, CASK, CACHD1, NOVA2, APP, MPDZ, PAX3, CTNND2, EPB41L4B, ZIC1, RP3-403A15.5, FIBIN, XKR7, PREPL, CACNA2D1, MASP1, SGCB, CNTN2, GAB1, ADGRL3, MEGF10, PLCH1,
PARD3B, SLC16A14, PFN2, WNT7A, TFAP2B, MBOAT2, NOS1AP, LRRTM2, SV2A, DZIP1, STOX2, FZD3, SERTAD4, MAP2, FSTL5, NCKAP1, PREX2, KIF5A, GREB1L, SLAIN1, NRG3, CDK5R1, LRATD2, PCDH10, WASF3,
LRATD1, ENAH, AUTS2, SNAP91, ARHGAP39, DLG2, SOX11, CNTN1, ADGRL2, LRP2, MTSS2, SYT13, KIF21A, PGAP1, DPP10, PLPPR5, PCYT1B, CXADR, LSM14A, FLRT3, ST8SIA2, LIPG, THSD7A, CSRNP3, COL4A5,
ARMH4, SEMA6A, TMTC2, GSK3B, KIF5C, ZMYND11, GOLGA2P10, NEO1, MAGI2, PYGO1, SCHIP1, ADCY1, ZFYVE9, SCN3B, SDK1, SOX4, ROBO2, ABI2, CASD1, GAREM1, COL11A1, ELAVL2, FBXO11, TMEM132C, RCOR2,
CDH2, RBFOX2, TP53BP1, SEPTIN11, FGFBP3, PTPRD, TMEFF2, GRIA1, SMC3, KIT, PPFIA2, SOBP, RAB3C, TENM2, LMX1B, KIF1A, LRRN3, MTCL3, BICD1, PCDHGB7, KDM5B, RND2, RCN1, PLP1, ZNF300,
SCN8A, AKAP6, MYEF2, NLGN3, ANK2, RBFOX1, PCDHB2, CNN3, DIRAS3, PIK3R3, NCAM2, ZNF521, WLS, EBF2, MMP15, TJP1, DLG3, TRPC1, RORA, MMP16, GPR161, AXIN2, JAM2, RUNX1T1, MSL1,
PDE3A, FGF11, CHST3, CAMK4, CELSR2, KIF3C, NEUROD6, CLSTN1, GRID2, MEX3A, TTYH1, LCA5, IGSF3, PRICKLE2, KIF3A, NMNAT2, PCDHGB6, BNIP3, EML5, SMARCA1, CDKL2, CHL1, NHLH1, LGR4, MYH10,
SLC8A2, NFIA, SOX2, EPHA4, PCDHB5, MAPK10, ID4, TEAD1, EFNB3, NSD3, AGAP1, FAM184A, ST8SIA1, GPRASP2, KCNQ3, CXXC4, SNCAIP, PCDHB10, PCDH18, MAP1B, PCDH7, NAP1L3, MTCL1, ARK2C, ARHGAP35

Transcription factor: POU4F3 (POU class 4 homeobox 3)
